Organism: Mus musculus
Source: Enrichr library MGI Mammalian Phenotype 2017
Set type: genes associated with a phenotype

Genes (9):
- Alox15 (arachidonate 15-lipoxygenase)
- Cbfb (core binding factor beta)
- Cbl (Cbl proto-oncogene)
- Chrna7 (cholinergic receptor, nicotinic, alpha polypeptide 7)
- Csf2rb (colony stimulating factor 2 receptor, beta, low-affinity (granulocyte-macrophage))
- Fgf2 (fibroblast growth factor 2)
- Kmt2e (lysine (K)-specific methyltransferase 2E)
- Myb (Myb proto-oncogene, transcription factor)
- Nqo1 (NAD(P)H dehydrogenase, quinone 1)

Gene set: MP:0002414 abnormal myeloblast morphology/development
